# ethanolamine transport

Organism: Escherichia coli K-12
Source: Gene Ontology annotations
Aspect: biological process
Evidence codes: IEA electronic annotation

The directed movement of ethanolamine into, out of or within a cell, or between cells, by means of some agent such as a transporter or pore. Ethanolamine (2-aminoethanol, monoethanolamine) is an amino alcohol that occurs widely in living organisms as a constituent of certain types of phospholipids, such as phosphatidylethanolamine.

Genes annotated directly (1):
- eutH (putative ethanolamine permease EutH): involved in, IEA

Identifier: GO:0034229
Synonyms: 2-aminoethanol transport; monoethanolamine transport
Parent terms: is a amine transport; is a organic hydroxy compound transport
